# Juvenile retinoschisis

Organism: Homo sapiens
Source: Enrichr library Rare Diseases AutoRIF Gene Lists
Set type: genes associated with a disease
Resource: https://amp.pharm.mssm.edu/geneshot/

Genes (134):
- ABCA4 (ATP binding cassette subfamily A member 4)
- ABO (ABO, alpha 1-3-N-acetylgalactosaminyltransferase and alpha 1-3-galactosyltransferase)
- AFM (afamin)
- AGA (aspartylglucosaminidase)
- AIPL1 (AIP like 1 HSP90 co-chaperone)
- ANG (angiogenin)
- APC (APC regulator of Wnt signaling pathway)
- AQP4 (aquaporin 4)
- ARC (activity regulated cytoskeleton associated protein)
- ARMS2 (age-related maculopathy susceptibility 2)
- ATM (ATM serine/threonine kinase)
- ATP1A3 (ATPase Na+/K+ transporting subunit alpha 3)
- ATP1B2 (ATPase Na+/K+ transporting subunit beta 2)
- AXL (AXL receptor tyrosine kinase)
- BAD (BCL2 associated agonist of cell death)
- BAX (BCL2 associated X, apoptosis regulator)
- BCR (BCR activator of RhoGEF and GTPase)
- BEST1 (bestrophin 1)
- C2 (complement C2)
- CA2 (carbonic anhydrase 2)
- CACNA1F (calcium voltage-gated channel subunit alpha1 F)
- CAD (carbamoyl-phosphate synthetase 2, aspartate transcarbamylase, and dihydroorotase)
- CASP1 (caspase 1)
- CASP3 (caspase 3)
- CAV1 (caveolin 1)
- CBR1 (carbonyl reductase 1)
- CD44 (CD44 molecule (IN blood group))
- CEP290 (centrosomal protein 290)
- CFH (complement factor H)
- CFTR (CF transmembrane conductance regulator)
- CHM (CHM Rab escort protein)
- CIC (capicua transcriptional repressor)
- CNGA3 (cyclic nucleotide gated channel subunit alpha 3)
- CNGB3 (cyclic nucleotide gated channel subunit beta 3)
- COL2A1 (collagen type II alpha 1 chain)
- CRB1 (crumbs cell polarity complex component 1)
- CRX (cone-rod homeobox)
- CST3 (cystatin C)
- CTH (cystathionine gamma-lyase)
- CTNS (cystinosin, lysosomal cystine transporter)
- DDR1 (discoidin domain receptor tyrosine kinase 1)
- DLG4 (discs large MAGUK scaffold protein 4)
- DMD (dystrophin)
- DPT (dermatopontin)
- DTL (denticleless E3 ubiquitin protein ligase adapter)
- EGR1 (early growth response 1)
- ERG (ETS transcription factor ERG)
- F10 (coagulation factor X)
- FOS (Fos proto-oncogene, AP-1 transcription factor subunit)
- GAL (galanin and GMAP prepropeptide)
- GAN (gigaxonin)
- GFAP (glial fibrillary acidic protein)
- GLRA2 (glycine receptor alpha 2)
- GNAT1 (G protein subunit alpha transducin 1)
- GRPR (gastrin releasing peptide receptor)
- GUCA1A (guanylate cyclase activator 1A)
- HP (haptoglobin)
- HPD (4-hydroxyphenylpyruvate dioxygenase)
- HTRA1 (HtrA serine peptidase 1)
- IDE (insulin degrading enzyme)
- KCNJ10 (potassium inwardly rectifying channel subfamily J member 10)
- KCNV2 (potassium voltage-gated channel modifier subfamily V member 2)
- L1CAM (L1 cell adhesion molecule)
- MALL (mal, T cell differentiation protein like)
- MARS1 (methionyl-tRNA synthetase 1)
- MERTK (MER proto-oncogene, tyrosine kinase)
- MFRP (membrane frizzled-related protein)
- MMP2 (matrix metallopeptidase 2)
- MNT (MAX network transcriptional repressor)
- MPI (mannose phosphate isomerase)
- MSC (musculin)
- MT-ND4 (mitochondrially encoded NADH dehydrogenase 4)
- MYC (MYC proto-oncogene, bHLH transcription factor)
- MYO7A (myosin VIIA)
- NDP (norrin cystine knot growth factor NDP)
- NPL (N-acetylneuraminate pyruvate lyase)
- NR2E3 (nuclear receptor subfamily 2 group E member 3)
- NRL (neural retina leucine zipper)
- NSD1 (nuclear receptor binding SET domain protein 1)
- NYX (nyctalopin)
- OTC (ornithine transcarbamylase)
- PAX2 (paired box 2)
- PAX6 (paired box 6)
- PDHA1 (pyruvate dehydrogenase E1 subunit alpha 1)
- PGD (phosphogluconate dehydrogenase)
- PHKA2 (phosphorylase kinase regulatory subunit alpha 2)
- POLE (DNA polymerase epsilon, catalytic subunit)
- POLG (DNA polymerase gamma, catalytic subunit)
- POLK (DNA polymerase kappa)
- PPEF1 (protein phosphatase with EF-hand domain 1)
- PVR (PVR cell adhesion molecule)
- RAN (RAN, member RAS oncogene family)
- RAX (retina and anterior neural fold homeobox)
- RB1 (RB transcriptional corepressor 1)
- RDH12 (retinol dehydrogenase 12)
- RECK (reversion inducing cysteine rich protein with kazal motifs)
- RERG (RAS like estrogen regulated growth inhibitor)
- RET (ret proto-oncogene)
- RGS11 (regulator of G protein signaling 11)
- RGS7 (regulator of G protein signaling 7)
- RGS9 (regulator of G protein signaling 9)
- RHO (rhodopsin)
- RIMS1 (regulating synaptic membrane exocytosis 1)
- RPE (ribulose-5-phosphate-3-epimerase)
- RPE65 (retinoid isomerohydrolase RPE65)
- RPGR (retinitis pigmentosa GTPase regulator)
- RPGRIP1 (RPGR interacting protein 1)
- RS1 (retinoschisin 1)
- SARM1 (sterile alpha and TIR motif containing 1)
- SCT (secretin)
- SHH (sonic hedgehog signaling molecule)
- SLC37A4 (solute carrier family 37 member 4)
- SLN (sarcolipin)
- SP6 (Sp6 transcription factor)
- SRC (SRC proto-oncogene, non-receptor tyrosine kinase)
- SRF (serum response factor)
- SRI (sorcin)
- SRL (sarcalumenin)
- STAR (steroidogenic acute regulatory protein)
- STS (steroid sulfatase)
- TGFB2 (transforming growth factor beta 2)
- TIMP2 (TIMP metallopeptidase inhibitor 2)
- TIMP3 (TIMP metallopeptidase inhibitor 3)
- TOPORS (TOP1 binding arginine/serine rich protein, E3 ubiquitin ligase)
- TRPM1 (transient receptor potential cation channel subfamily M member 1)
- TSC2 (TSC complex subunit 2)
- TYR (tyrosinase)
- UBC (ubiquitin C)
- USH2A (usherin)
- VEGFA (vascular endothelial growth factor A)
- VIP (vasoactive intestinal peptide)
- VPS13B (vacuolar protein sorting 13 homolog B)
- XG (Xg glycoprotein (Xg blood group))
- ZFX (zinc finger protein X-linked)
